# spastic quadriplegic cerebral palsy 2

Organism: Danio rerio
Source: Alliance of Genome Resources disease annotations
Evidence codes: IEA electronic annotation

A spastic quadriplegic cerebral palsy that has material basis in deletion of the ANKRD15 gene (KANK1) inherited on the paternal allele.

Associated genes (2):
- kank1a (KN motif and ankyrin repeat domains 1a): implicated via orthology, IEA based on KANK1 (Hsa)
- kank1b (KN motif and ankyrin repeat domains 1b): implicated via orthology, IEA based on KANK1 (Hsa)

Identifier: DOID:0081360
Synonyms: CPSQ2; KANK1-RELATED CONDITION; KANK1- RELATED DISORDER
Parent terms: is a spastic quadriplegic cerebral palsy
